Organism: Caenorhabditis elegans
Source: Gene Ontology annotations
Aspect: biological process
Evidence codes: IEA electronic annotation

Genes annotated directly (1):
- C01G10.7 (Citramalyl-CoA lyase, mitochondrial): involved in, IEA

GO term: regulation of cobalamin catabolic process
Any process that modulates the frequency, rate or extent of cobalamin (vitamin B12) catabolic process.
Identifier: GO:0106064
Parent terms: is a regulation of tetrapyrrole metabolic process
Regulates: regulates cobalamin metabolic process
